Gene list: Autophagy
Organism: Caenorhabditis elegans
Source: WormEnrichr library KEGG 2019
Set type: genes taking part in a curated pathway

Genes (85):
- aak-1 (5'-AMP-activated protein kinase catalytic subunit alpha-1)
- aak-2 (5'-AMP-activated protein kinase catalytic subunit alpha-2)
- aap-1 (SH2 domain-containing protein)
- age-1 (Phosphatidylinositol 3-kinase age-1)
- akt-1 (Serine/threonine-protein kinase akt-1)
- akt-2 (Serine/threonine-protein kinase akt-2)
- asp-3 (Aspartic protease 3)
- asp-4 (Aspartic protease 4)
- atg-10 (Ubiquitin-like-conjugating enzyme ATG10)
- atg-13 (Autophagy-related protein 13 homolog)
- atg-16.1 (Autophagic-related protein 16.1)
- atg-16.2 (Autophagic-related protein 16.2)
- atg-18 (Autophagy-related protein 18)
- atg-2 (Autophagy-related protein 2)
- atg-3 (Ubiquitin-like-conjugating enzyme ATG3)
- atg-4.1 (Cysteine protease atg-4.1)
- atg-4.2 (Cysteine protease atg-4.2)
- atg-5 (Autophagy-related protein 5)
- atg-7 (Ubiquitin-like modifier-activating enzyme ATG7)
- atg-9 (Autophagy-related protein 9)
- bec-1 (Beclin homolog)
- cpl-1 (Cathepsin L-like)
- cpr-1 (Gut-specific cysteine proteinase)
- cpr-2 (Peptidase C1A papain C-terminal domain-containing protein)
- cpr-3 (Cathepsin B-like cysteine proteinase 3)
- cpr-4 (Cathepsin B-like cysteine proteinase 4)
- cpr-5 (Cathepsin B-like cysteine proteinase 5)
- cpr-6 (Cathepsin B-like cysteine proteinase 6)
- cpr-8 (Peptidase C1A papain C-terminal domain-containing protein)
- cpr-9 (Peptidase C1A papain C-terminal domain-containing protein)
- daf-15 (Raptor N-terminal CASPase-like domain-containing protein)
- daf-18 (Phosphatidylinositol 3,4,5-trisphosphate 3-phosphatase and dual-specificity protein phosphatase daf-18)
- dapk-1 (Death-associated protein kinase dapk-1;non-specific serine/threonine protein kinase)
- dct-1 (NIP3 homolog)
- eif-2alpha (Eukaryotic translation initiation factor 2 subunit 1)
- epg-3 (Ectopic P granules protein 3;Transmembrane protein 49)
- epg-7 (Autophagy-related protein 11 C-terminal domain-containing protein)
- epg-8 (MRG domain-containing protein)
- epg-9 (Autophagy-related protein 101)
- F32H5.1 (Peptidase C1A papain C-terminal domain-containing protein)
- F35A5.8 (BAR domain-containing protein;SH3 domain-containing GRB2-like protein B1)
- gcn-2 (Eukaryotic translation initiation factor 2-alpha kinase gcn-2)
- hif-1 (Hypoxia-inducible factor 1;PAS domain-containing protein)
- ire-1 (Serine/threonine-protein kinase;non-specific serine/threonine protein kinase)
- ist-1 (IRS-type PTB domain-containing protein)
- itr-1 (Inositol 1,4,5-trisphosphate receptor itr-1)
- jnk-1 (Stress-activated protein kinase jnk-1)
- kgb-1 (GLH-binding kinase 1)
- kgb-2 (Stress-activated protein kinase JNK)
- kin-1 (cAMP-dependent protein kinase catalytic subunit)
- let-363 (Target of rapamycin homolog)
- let-60 (Ras protein let-60)
- let-92 (Serine/threonine-protein phosphatase 2A catalytic subunit)
- lgg-1 (Protein lgg-1)
- lgg-3 (Ubiquitin-like protein atg-12)
- lmp-1 (LAMP family protein lmp-1)
- mek-2 (Dual specificity mitogen-activated protein kinase kinase mek-2)
- mlst-8 (Target of rapamycin complex subunit lst8)
- mom-4 (Mitogen-activated protein kinase kinase kinase mom-4)
- mpk-1 (Mitogen-activated protein kinase mpk-1)
- mtm-3 (Phosphatidylinositol-3,5-bisphosphate 3-phosphatase MTMR3)
- par-4 (Serine/threonine-protein kinase par-4)
- pdk-1 (3-phosphoinositide-dependent protein kinase 1)
- pek-1 (Eukaryotic translation initiation factor 2-alpha kinase pek-1)
- ppfr-4 (Serine/threonine-protein phosphatase 4 regulatory subunit ppfr-4)
- R04A9.7 (Non-specific serine/threonine protein kinase)
- rab-33 (Ras-related protein Rab-33)
- rab-7 (Ras-related protein Rab-7a)
- raga-1 (GTP-binding protein)
- ragc-1 (Ras-related GTP-binding protein C)
- ras-1 (R-RAS related)
- ras-2 (R-RAS related)
- rheb-1 (GTP-binding protein Rheb homolog 1)
- rsks-1 (Ribosomal protein S6 kinase beta)
- snap-29 (Soluble NSF attachment protein 29)
- syx-17 (t-SNARE coiled-coil homology domain-containing protein)
- tpa-1 (Protein kinase C-like 1)
- unc-51 (Serine/threonine-protein kinase unc-51)
- vamp-7 (V-SNARE coiled-coil homology domain-containing protein)
- vamp-8 (V-SNARE coiled-coil homology domain-containing protein)
- vps-15 (non-specific serine/threonine protein kinase)
- vps-34 (Phosphatidylinositol 3-kinase catalytic subunit type 3)
- W07B8.4 (Peptidase C1A papain C-terminal domain-containing protein)
- Y105C5A.24 (Protein kinase domain-containing protein)
- Y34B4A.2 (UV radiation resistance-associated gene protein-like)
